Narrow iliac wings
Homo sapiens, DisGeNET, all sources

UMLS: C1836688
Class: Finding

Score 0.1 to 0.3 (8):
COL2A1 MATN3 RPS6KA3 EIF2AK3 SEC24D SEC23A ZBTB20 NANS
